larval pericardial cell
Drosophila melanogaster, FlyBase phenotype annotations (phenotypic class, or the anatomical structure affected)

Cell type forming the outer layer of the dorsal vessel in the embryonic/larval abdomen. These cells sequester macromolecules from the hemolymph.

Identifier: FBbt:00001667
Synonyms: embryonic/larval pericardial cell
Parent terms: is a pericardial cell; is a trunk mesoderm derivative; part of larval circulatory system

Genes whose perturbation gives this phenotype (32):
- aop (anterior open): aop<1> PMID:11051548
- Bulli (bulli): Bulli<6-61> (third instar larval stage) PMID:32499409; Bulli<3-40> (third instar larval stage) PMID:32499409; Bulli<1-12> (third instar larval stage) PMID:32499409
- Col4a1 (Collagen type IV alpha 1): Col4a1<S3064> PMID:24935095
- csw (corkscrew): csw<lf> (germline clone, maternal effect, precursor) PMID:11014820
- da (daughterless): da<5> PMID:11688563
- dpp (decapentaplegic): dpp<d6> (increased number) PMID:17507674
- fand (fandango): fand<fas-2> PMID:10075841
- Hand (hand): Hand<ko> PMID:16467358
- htl (heartless): htl<AB42> PMID:23111653; htl<AB42> PMID:9778498
- Klf15 (Kruppel-like factor 15): Klf15<f06447> PMID:26301956
- LanA (Laminin A): LanA<9-32> (embryonic stage) PMID:7781902
- LanB1 (LanB1): LanB1<S0733> PMID:24935095
- lbe (ladybird early): lbe<eve.SS> (larval stage) PMID:19233157
- lmd (lame duck): lmd<1> (increased number) PMID:17507674
- loh (lonely heart): loh<1> (third instar larval stage) PMID:23874219
- mid (midline): mid<1> PMID:15680363
- N (Notch): N<264-40> (germline clone) PMID:9739121; N<icd.hs> PMID:9739121
- Not3 (CCR4-NOT transcription complex subunit 3): Not3<KG10496> PMID:20371351
- numb (numb): numb<2> (increased number) PMID:11044409; numb<1> PMID:9739121; numb<2> PMID:9739121; 1 more
- pnr (pannier): pnr<1> (ectopic) PMID:10572044
- pnt (pointed): pnt<Δ88> PMID:11051548
- pon (partner of numb): pon<P65> PMID:9790529
- prc (pericardin): prc<MB03017> (embryonic stage 17, third instar larval stage) PMID:23874219; prc<MB03017> (third instar larval stage) PMID:23874219
- Rab2 (Rab2): Rab2<d42> (larval stage) PMID:28483915
- retn (retained): retn<1> (germline clone) PMID:10477301; retn<2> (germline clone) PMID:10477301
- sna (snail): sna<twi.g.PE> (precursor) PMID:7635056
- spdo (sanpodo): spdo<K433> PMID:9739121
- stumps (stumps): stumps<YY202> PMID:9778498
- tin (tinman): tin<45> PMID:8101173; tin<346> PMID:8101173
- wb (wing blister): wb<k00805> PMID:10189378; wb<k05612> PMID:10189378
- wg (wingless): wg<l-12> (embryonic stage) PMID:7781903
- zfh1 (Zn finger homeodomain 1): zfh1<2> PMID:16957952
